cranial nerve morphogenesis
Homo sapiens, Harmonizome dataset GO Biological Process Annotations 2015

The process in which the anatomical structure of the cranial nerves are generated and organized. The cranial nerves are composed of twelve pairs of nerves that emanate from the nervous tissue of the hindbrain. These nerves are sensory, motor, or mixed in nature, and provide the motor and general sensory innervation of the head, neck and viscera. They mediate vision, hearing, olfaction and taste and carry the parasympathetic innervation of the autonomic ganglia that control visceral functions. (Gene Ontology, GO_0021602)

Link: http://amigo.geneontology.org/amigo/term/GO:0021602
Set type: biological process

Genes (10):
CHRNB2, EPHB1, EPHB2, GLI3, HOXA3, HOXB3, PAX2, PLXNA4, SIX1, TBX1
